Organism: Homo sapiens
Source: Harmonizome dataset Heiser et al., PNAS, 2011 Cell Line Gene Expression Profiles
Set type: cell line
Association: gene-cell line associations by differential expression of gene across cell lines
Measurement: gene expression by microarray

High expression (1076):
PPP3CB, RMND1, DMRT3, WAPL, PCDH10, DLG5, ANXA7, RALYL, PTEN, SLC4A10, CBLN2, MAGI2, KLF2, SLC5A9, ATAD1, NUDT13, SPAG16, TSC22D2, AP3M1, GHITM, SEC24C, USP14, ELP2, ECD, ITPRID2,
SGPL1, MIPEP, CHCHD1, TSFM, PIGB, RAC3, MED13L, POLR3A, PCBD1, ARHGAP4, CIAO2A, DENND4A, LRRK2, CD8A, MARCHF5, NELL2, DARS2, MARK4, ADGRB1, SUCNR1, VDAC2, SLC39A6, MRPS16, RPS24, CEACAM7,
LRRC52, LHX4, DNAJB12, ZCCHC2, ADPRHL1, CPEB2, NPEPPS, ZDHHC9, IDE, RPP30, CLDN20, ATP8B1, BCOR, ATP5ME, DPYSL5, ZP3, DPP10, KREMEN2, RFLNA, TRIP4, H3-4, GFM2, CBX8, NCOR2, UNC93B1,
RAD9A, PPIF, RELCH, DEFA4, OXA1L, DUSP8, LEO1, ISG20L2, GRSF1, PARK7, CBX2, COMTD1, KIF11, ASZ1, ADK, BMPR1A, RPS6KB2, RNASE9, CLPX, JMJD6, GSPT2, CFD, FECH, TEDDM1, CORO1B,
ZMIZ1, DYM, DUS1L, PTGR3, CNTN4, SHOC2, MUC19, CYP2A7, CPB1, GNAT3, PCDH19, PPFIA2, CYP2A6, IQCH, LEF1, NIT2, SNAPC2, ADIPOQ, SHLD2, BCL3, TXNL4A, TOX3, GNRH1, PIAS2, DNAJC11,
NEIL2, DMD, POLI, AQR, YEATS4, NECAP1, AKAP1, BABAM2, DNPEP, SGSH, PMPCB, SIAH2, TRAP1, OR10Z1, MTX1, TXNL1, ACHE, USP3, CHURC1, CMAS, PNN, RPL4, OR10A4, IKBKB, MRPS35,
NDUFS8, SAMD8, BMF, FGF14, MRPS23, TBCD, IPO8, TFR2, TTYH2, S100A14, FBXO16, RNASEL, RAB3A, RAB21, IKZF1, TNFRSF18, ATP23, NVL, KLRB1, GPHN, CELSR1, NAPG, CCT2, ENTPD2, PANK1,
MUC2, SOX18, CYP2A13, USP54, EPHA6, ARIH1, CCL7, HES6, SCRN2, DMBX1, LIPA, PRRG1, GLS2, DDX28, CKB, AIP, THAP10, SH3GL2, PIK3R2, MAP2K5, SECTM1, MYO5C, CHMP6, PTCD3, NR4A1,
SRMS, RRP15, MRPL24, KRTAP21-2, MMP17, KLHL17, ASCL1, WSCD1, RXRG, KCND3, PRKG1, ZNF236, BMPR1B, GRIA2, DCTN6, CYP2B6, UBE2O, NR2F1, MYO3A, ANAPC5, MAP3K15, EEF1A2, TBC1D16, CNOT2, FBXO15,
CERK, ZNF593, SEC11C, CNGA2, CPT1C, WDR7, ICOS, SNX13, NMRAL1, HACD4, PDE6B, TEX15, CLGN, RAB11A, HTR6, MINPP1, IPO4, CSNK1D, RGS11, USP9Y, GNPNAT1, NADSYN1, OR52J3, PBK, IMPACT,
KCTD3, KBTBD3, KIF21A, GPATCH2, ADNP2, SCFD2, METTL1, CPSF6, TLR8, NAT1, ZNF516, PBX1, PHB2, SRP14, KDELR3, ATP6V1B2, GABPAP1, ZNF57, VCF1, PNPO, LMBR1L, DMXL2, HIPK4, EGR3, EMCN,
CALR3, UBE2T, RUNDC3B, JAGN1, PARD6B, NAIP, SOX2, PNPLA4, TSPAN31, ELF3, MTFMT, AGGF1, PPP1CA, LRRC23, RPS27L, ZNF770, STRA13, MRPL58, HTR1A, CAND1, PCDHB5, NUBPL, PIGN, KRTCAP3, ADAMTS15,
CDC20B, CNKSR2, ANP32A, KMT5B, GRID1, GPAT4, THRAP3, DNAAF11, MRPL10, TDRD3, RGMB, MBOAT2, AP1G2, ST6GALNAC4, ATP5IF1, ALG5, DUSP2, CHMP4B, PTPN6, RGSL1, VAC14, GLCE, CTTN, WDR19, CCT6B,
ANP32CP, CSNK1G1, PDCD4, BNIP2, TBK1, IFT38, SHTN1, GALK1, DUSP9, IGLV4-3, SEC24B, NLRC4, DGKE, NFATC1, NDRG2, FOXA3, PLEKHF2, EIF2S1, DNM1, MTA3, OR10K2, RHBDL3, CFL1, LIG3, MED4,
CTDP1, PSMA2, FBP2, NRTN, ASCC1, PPIB, SGPP1, BTNL9, DDX23, CCDC57, ERH, DCXR, PTCD2, PSMA1, PSD3, ABHD11, RASAL1, WBP11, PPM1E, HSH2D, SLC30A9, UBQLN1, TTC5, OSBPL7, MRPL23,
TBC1D15, KIF23, NOL10, TARS2, H2BC26, HES7, NUP107, ATP5F1A, METTL3, LMO3, CNKSR1, GADD45G, PCYOX1L, POLD4, ANKRD13D, ACP2, BLVRB, COPZ1, ZNF267, PIR, TMPRSS11B, ARMCX5, NDUFS4, CFHR5, RBM10,
DOK6, TCF12, SLC25A10, SPZ1, BAZ1A, GAA, STARD6, WNT10B, LMAN1, CACNA2D1, SLC18A2, KCNQ2, ISG20, CBX3, R3HDM2, KRAS, COPS4, PQBP1, RDM1, TOM1L1, CHRM1, IGF2BP1, ENOPH1, KIF5B, TOMM70,
CANT1, SSH3, LAPTM4B, SLC7A2, GNG8, RHBDF2, SENP8, WFDC11, RUSC1, KISS1R, ENOSF1, TCERG1L, BCL2, FASN, MAP1S, SF3B2, FAM20B, INTS3, OR1B1, CLN6, FN3K, ESCO1, FNTB, NOTUM, PCDHGB3,
RPS27A, ANKRD31, ADRA2A, RNASE4, PPP1R1C, QRFP, HDHD5, ESPL1, NLRP4, SLITRK5, PACRG, COG1, KLHL13, KATNAL2, KLF3, RXRA, MORF4L2, SLITRK4, CAMK2G, ASTN2, MAPK9, PAQR4, HES4, LRRC45, CDH7,
ACP6, PDIK1L, LHFPL3, CISH, TNNI3, USP8, OR8J3, TMTC4, PGLYRP1, CCNO, DYDC1, PYCR1, ATOH1, AGTR1, UCK2, GLRB, EGLN2, RPL34, P4HA1, EAF1, DTX1, RAD51C, MRPL51, ASPNAT, C1QTNF7,
FATE1, CASKIN1, SPG11, GSC, LEMD3, HEY2, SH2D2A, CDH23, CYB5A, AUP1, LGALS2, GUF1, FGFBP3, SH2D1A, THTPA, STAT6, USP36, G3BP2, STMN1, PPP2R2C, HADH, PIAS1, KIF2A, TFAP2A, COX15,
NFATC3, NDUFS2, ALDH1B1, PRMT7, MRPS27, RARA, SF3B3, DOC2A, SEPSECS, WARS2, NDUFB10, ALOX12B, POU4F3, VPS41, PCGF5, CCNI, SYNGR2, GRIK3, TNFRSF17, SORD, TIMM17A, RCBTB1, RHOT1, CYP2C8, GGA3,
MAX, ZNF195, RHOA, STRN3, ETFDH, TEX11, COPS7A, OMG, PMM2, TCIRG1, PSTPIP2, CPNE4, JPT1, ASH2L, FCGR2A, LIAS, PPP1CC, KLHDC1, MTMR4, PKIB, SNRPD1, TCEAL8, LARGE1, ARHGDIG, PTF1A,
LYPLAL1, IGLV4-69, PKHD1L1, ADGRL3, TPCN2, PRPS2, SDF2L1, PRIMA1, GSPT1, NPLOC4, TNKS2, IL20, YIPF6, FADD, PPM1A, CHRNA7, CRBN, DDX46, SLC5A12, ADAM22, LONRF1, RPL9, NAP1L2, FAM81A, EPHA10,
DDX56, MDM2, NDUFV1, MRPL21, NFS1, GMFB, FANCF, IKZF2, ECHDC3, IL5RA, TMEM88, NUP210, CSMD3, KCNA5, H2BC3, ACLY, MNDA, CIRBP, NME4, RRAGD, PARP2, MRPL46, ADA, ARFIP2, MRPL12,
PLPP5, CDK4, CFAP92, OR52R1, CCT3, JAG2, PFN2, TLE3, MCPH1, TFF1, ERICH1, RPL36AL, CAPN9, MRPS24, MATK, CCDC121, GABRA4, TRPM7, SERHL, SP2, VPS29, H2BC14, TMTC2, ADORA3, GRPEL1,
PSMA3, DNAAF4, KCNK6, NR4A3, SLC24A1, WDR87, LSM1, NFIB, CCDC106, RPL11, KCNMB4, DPP8, NONO, ACAD10, CAMTA1, CLYBL, NARS1, MRPS2, POU3F3, FIBCD1, CYFIP1, SLC25A39, PPP2R2A, PPA2, EMB,
MAP3K4, PAFAH2, IER3IP1, NSMCE1, GIPC3, PSMB1, ATP2A3, NAT2, HOXA6, FMO5, CBX4, CLRN1, SYNJ2BP, NDN, SMOC2, NEK5, DRP2, BPESC1, JAZF1, KCNJ11, SRP68, FOXK2, OTUB2, UQCRC2, SOX5,
TMEM179, ARSF, ARAF, RIMS2, LACTB2, GRK2, DCK, NDUFB6, CCDC117, XPO7, SETMAR, SETDB1, ZMPSTE24, VIP, APEX1, KCTD4, GAMT, CACNA1H, FDXR, KIAA1328, FLVCR1, SLC25A36, NPY1R, ABCA3, NUDT18,
MBD2, INTU, HSPA12A, SLC25A29, MEF2D, FBXL8, CHRNA3, DAP3, CNTNAP2, KRTAP20-2, LYZL6, IL18RAP, MMEL1, ZNF214, HLF, NIPSNAP1, BTG4, SHPRH, SAXO6, CLEC14A, BOLL, GNPDA2, FLT4, RPS26, RNF121,
REL, HEMK1, KIF1A, BRF2, CALML4, CDKN1B, CHEK2, DDX42, COG4, PTRH1, MECR, DNAJA3, RNF125, CCNB2, PCCB, SUMF1, MED6, TATDN2, GPBP1, CCDC85B, CLCN2, DNTT, KLF11, CHST8, MRPL18,
ECH1, NT5C, HDHD2, PPFIA1, KMT5C, SULT4A1, CHD1L, CNDP2, ERGIC2, CLEC4A, NUF2, ZPLD1, EPHB1, EIF3F, OGDHL, KLC2, HEXA, PCM1, PSMD11, CHD1, IDH3G, THSD7B, ANXA10, PHKA2, GPR78,
ROPN1L, PRSS35, PMPCA, ZBTB6, GPS1, ZNF687, POLR2B, HMMR, NUP62CL, CPT1A, UCP1, HACL1, CAMK2B, CANX, MRPS7, LIX1, WBP2, TRPS1, MUC1, ZNF114, PSMB5, TMEM134, CADM2, TRNT1, PKMYT1,
NUDT11, NKX6-2, SLC66A3, TBC1D5, LYG2, ZNF503, ARL10, TM4SF20, DDX55, MDM4, GRAMD1A, RECQL5, CGRRF1, VGLL4, OR2B2, MSI1, SLC67A1-AS, TMEM161A, HOXB7, B4GALNT1, CLTC, SIAE, GAK, OR7C2, RPL10L,
GHRH, LEPROTL1, VPS13C, TNFRSF10C, OR2AE1, OSBPL5, RNF122, CDKN1A, ZNF12, GNPAT, DBNL, KRTAP20-1, GNG4, TRIM45, ANGPT4, TMC7, PPP2R5E, CHCHD5, RGS16, ABCB9, JTB, ZFP36, PITPNB, KRTAP3-1, UBAP2,
FAAH2, TMEM94, CBLL1, ZMYND12, CBFA2T3, VPS72, ELL3, TMEM87B, IARS2, MAEA, VPS4B, TAS2R41, KCNH4, RPL38, GFI1, KCTD13, HECTD2, SLC66A2, LENG9, NME3, INGX, BCAT2, NHERF1, PLEKHN1, GALNT14,
PTPRH, TIMM9, CCL23, NAXE, DCP1B, OR2M5, ANXA11, ALOXE3, RAP1GDS1, USO1, PRPSAP1, ZNF141, FHIT, CYLC2, VDAC3, PSMD12, RFC1, LRPPRC, OR1A2, TACC3, POLE2, LCORL, RPAP3, USP48, EPDR1,
OGN, NFX1, FXR1, WDR55, LRRC49, TLCD1, OR13H1, STYXL1, MRFAP1L1, HGS, CCNK, IRX5, AIFM1, DLG3, ZNF711, TIPRL, DNAJC14, NUCLEOLIN, FGD3, KLF10, DYRK4, G6PC3, OR13D1, RPS11, TMEM163,
SPR, PI4KB, SCML2, SNX11, POLK, CDC42SE1, AP3M2, STX7, GSR, TPH2, OIT3, LIPF, EXOC7, H2AC1, NFKBIZ, PSMB4, DOLPP1, PDGFD, MAGEE1, SAMD11, SLAMF6, BTAF1, ARHGEF16, GCG, ACTR10,
EPS8L1, PDZD11, NOL9, MDH2, KLHL26, GTF2E2, ERCC5, MAP2K6, PTK2B, UEVLD, SYTL4, KLF9, MYO1D, INTS10, GSTT1, TFB1M, ITPKC, MED28, TMEM121, P2RY13, RPL22, INTS9, PWP1, KDELR2, HMG20B,
EHF, ACBD4, ICA1, ROCK1, NPDC1, APOOL, MLPH, RAD50, NKX2-1, LLGL2, WASF3, MORC4, EDA, NLE1, TSLIG3C, HINT3, SNRPD3, FMNL1, EIF2S3, BHMT2, ARL8A, SLC26A3, ARHGEF7, EIF2AK1, LRRCC1,
ADAM2, PRKCZ, SLC25A19, CPT2, CREB3L4, UBC, MPP2, HERC1, GLT1D1, SPDEF, RHOF, CCDC47, RAB25, OTUD6A, KRTAP19-1, KBTBD11, ZNF213, SS18, ST6GALNAC2, ATP6V0D1, PALS2, SUPT4H1, OR51S1, UBE2I, SH3BP2,
RPS23, ATP13A1, PJA1, CDH1, VTA1, SRGAP1, AGPAT2, HACD3, MEP1B, WDR17, PLAA, XBP1, TTC27, TAF10, SMAD2, EXOSC2, TMEM144, TCERG1, DIS3L, EBP, NUDT6, SLC25A3, ANKRD13B, ILF2, FOXA1,
NMU

Low expression (1890):
PRLH, PPARD, TSPAN6, ST8SIA3, DTX3L, CASP8, OR2A14, CYP8B1, OR10H2, TAGLN3, ACVR1, ITGAV, TAF8, MED19, GAGE13, MYLK2, LILRB4, TYRL, GPR19, RGS17, IFNA2, AMMECR1L, OLFML1, GPR50, KRTAP21-1,
TBX15, OR10A5, TOLLIP, OR4S1, GAGE1, CNPY1, OR2A2, RLN3, RGN, SCN2B, OR6N2, FNDC7, MYO1B, ENC1, SNX21, MT4, CCNJ, MAPK14, CD151, OR2M7, DEFB125, PTPN4, CALHM5, FSHB, TTTY9A,
H2AC6, OBP2B, OR1G1, GBP7, TAPBPL, MT2A, PDE4DIP, PDE1C, SUMO3, ABCC10, OR2T3, SELPLG, SERTAD1, OR52H1, CTXN3, ABO, OR2M1P, POGLUT3, OR8G1, ASB14, LIMA1, MBNL2, KRT37, DNAH1, PTER,
SASH1, CHAC1, CHID1, SIRPB2, KRT85, SLC38A2, CFAP74, POLE4, ZNF132, PLPP3, ACSM2A, RAB42, IFNA5, GBP6, PF4, CCL17, RBMS1, GBP4, FOXO3, APP, GSTA3, PSG3, ALDH8A1, PPIE, CDY2A,
NFAT5, YAP1, TCEAL7, KCNQ1DN, KCNE4, LCE3A, SEPTIN10, TAS2R4, ANGPT2, PI16, MT1X, TMEM140, KLHL10, PINK1, CRYGD, C9, TIPE1, RSU1, ZNF773, CTAGE6, NPHP3, IL11RA, ACOT6, EIF2B2, TRIM17,
TTTY6B, RBMY1J, PLG, OR4A13P, ZNF549, ALLC, TMPRSS5, DNAJC15, CXCL2, CSF3, TSSK4, CABP5, ISX, MAGEE2, TAS2R3, SOHLH2, PSG9, FABP6, ANKAR, TXK, EMILIN2, CNGB1, ZNF2, RND2, CRIPTO,
SLC31A2, TAL2, OR11K1P, PPY, IGLV1-50, MYH6, TRBV5-1, LEFTY2, OR4N2, SCGB1A1, CRTC3, PLA2G4E, KIR2DL1, MGST1, SPATA19, LIN37, FANCE, DRD5P1, TRIOBP, KRTAP10-6, OR10A2, TRIM42, B2M, OR8D4, REG3G,
CD1D, PARP14, ITGB7, MIP, SPP2, ACOT9, WNT5B, ZSWIM3, CHRDL2, NAP1L6P, PF4V1, SLC18A1, DNAH17, IFI35, SPINK1, CGB1, MT1M, TJAP1, TAPBP, SYN1, AMOTL2, S100A12, CELP, PLPP4, PCDHA7,
NXF5, GUCA1C, GPR137, CLCNKA, NRAS, PARP9, PNMA2, REV1, MOGAT2, CNN3, MEN1, SMR3A, CMTM6, ARID3C, OR8U3, KLK15, UNC45A, NLRP6, IVL, CPXCR1, SPRR2B, OR51L1, ORM2, SIGLEC11, MED20,
CAMK2N1, ACVR1C, CTRB1, STK40, GZMH, APOM, TMEM38A, LILRB5, OLFML3, SIGLEC14, NBPF22P, OR7D2, ITGAD, OR5L2, PRY, S100A5, SIRPD, AP2A2, TRIM43, LHFPL2, COX8A, SRD5A1, THBS1, MACF1, NFE2L2,
FABP7, OR6Q1, RNH1, SLC35F4, NLGN4Y, DEFA7P, NGRN, CCDC140, RNF149, COL28A1, KRTAP4-5, ZC3HAV1, SLFNL1, ZNF182, CD8B, MBD3L2, ITGAE, LILRA6, KRTAP12-2, PSG1, HPCA, MYOG, CST2, NKPD1, PRB3,
SPIC, PIK3CA, FSIP1, CEMP1, PNKD, MAS1, HTR3C, PMCHL1, VCY, ARID5B, OR10H5, HBA1, EIF2AK2, SLC6A9, NKIRAS1, AMBN, MSGN1, IL18BP, HBG2, OSBPL8, UGT2B11, TYROBP, DEFB115, A3GALT2, SBSN,
SPDYC, OR4K2, GZF1, SYNJ1, TMSB4X, OPN1LW, TBC1D8, GJB6, SVEP1, SIRPG, MYH4, IQSEC3, PAEP, CCDC33, MAGEC2, OR10H1, KRTAP10-3, HEG1, IFNA8, OR13C2, TGIF2LX, NANOS3, PDCD7, ZNF185, DEFB124,
ENTPD5, OR5D18, NWD1, OC90, MEOX1, CSPG4, FAM24B, LIPT1, MT1DP, COL9A2, KRTAP6-3, EGLN1, CRYBG1, SPANXA1, NANOG, WDFY2, TRAF1, NAPB, IFNA6, OR10R3P, MEG3, PURA, SSX5, XAGE3, NEUROG3,
SPRYD4, SOCS1, SLC18A3, MT1B, IGKV1D-42, OR2M3, RNF19A, NBPF7P, GRIK1, PLCD4, TGFBRAP1, CALCR, RND3, APOA1, OR10G7, PRAMEF7, INSC, CEACAM4, ANKRD16, MEA1, SLC12A4, CCDC73, PROX2, TNS3, OR5AP2,
ACYP1, VSTM1, ORM1, HBG1, OR6T1, FABP3, CDY1B, PTGIS, ACOT11, H1-8, MAGEA9, GALC, ZBTB9, GSTM5, OR2T29, FMO2, SNX15, WWTR1, MYOCD, CCDC28B, KCTD21, ZP1, ZNF319, LYZL2, LCE2C,
GLIPR1L2, KRT79, C7, TRIM5, KRT33B, LRRTM4, AQP2, FMO1, CAPN5, KRTAP4-12, SPRY4, DHX58, KLK2, DNAI3, IL23A, MC5R, OR2W5, CCT8L2, TTBK1, SERPING1, DERL3, OR4F4, OR4B1, SERPINB1, ACP5,
PSG4, LGI4, MICAL2, TAS2R38, OBP2A, ADAMTSL2, OTOA, SPAG7, CTAG1B, RGS18, NAPA, TSPAN8, CD163, OR2AJ1, FLT3LG, OPN4, TMEM92, VN1R4, LALBA, NTN4, FGD6, CD207, PLEKHM2, HGF, OPA3,
TMEM42, IFNA16, CBR3, CMKLR2, CHMP4A, SYNPR, CSDC2, POLH, HUS1B, PRB1, HP, OSBPL10, FGF7P2, KCNK17, KRTAP10-2, WRNIP1, OR5B3, RNF19B, FAM50B, SPANXC, FOXH1, POFUT4, OR5D3, SLC8A2, ADAMTS7,
IGLV2-18, SPAG11A, IGLC2, FASLG, QDPR, RHOBTB1, ZNF197, FURIN, TARS1, MTHFS, SERPINA11, KIF5A, GAL3ST4, SIT1, TNN, CAMP, AQP12B, TBX20, DEFA5, ABHD12B, PYY2, SYPL2, APCS, COL21A1, LPA,
MT1A, CYP4F8, FN1, FLOT1, CLP1, ZNF157, INHBA, OR6Y1, TRIML1, TCHHL1, PRICKLE2, IL33, TBC1D22B, NRL, FBXL2, IL17B, GAD2, HEMK2, PPP2R5B, LYL1, IFNA21, ZDHHC1, SP140, DYNLRB2, SLC16A12,
BAK1, TMEM80, ZSCAN20, KRT32, ITGB5, ISLR, CDK2AP1, DNMBP, AGBL2, SLC5A2, KRT76, CD59, TTC29, SCPEP1, MESD, ITPR2, TSPY2, CEMIP2, ZSWIM4, ZNF763, ACADS, IL17A, PSG6, OR2M4, HYI,
ZNF628, NEFM, ABCC3, CRTAM, SCNN1D, SEPTIN1, ARHGAP25, CYP11B2, GFOD2, OR2Y1, KRT20, NFYC, WDR38, RUNX1T1, GLIS1, MAP1LC3A, ALPG, KRTAP9-8, OR1S2, SPINT3, OR13C5, PTPN14, PSMB9, C1QTNF2, OR2V2,
TGIF2LY, OR6C75, FAM24A, NEK10, TAF6L, PKNOX1, EBF4, BAD, NEXN, EVI5L, ADAM9, ABHD8, KRTAP9-9, CRYAA, PDE8B, OSBPL9, ANKRD24, ZNF329, PILRA, WNT2B, SPRY3, LCAT, LGI3, KCNA1, ZNF790,
DEFA6, KRTAP5-7, OR8I2, ACSM2B, PHACTR1, ANGPT1, NKX2-5, CYB5R3, DGKK, HSD17B13, CYP4F2, PHF24, ZNF177, KRTAP4-2, GATD1, KRT31, SLC2A3, CROCC, STRC, KRTAP4-3, ARL2BP, GCK, ASPH, RTL4, CRYAB,
KIR3DL2, GAGE12C, FUT7, FKRP, PRAMEF10, NT5C2, LTF, DSCR9, SCHIP1, CHRNA6, OR11H1, TRMU, CGB7, BTN2A1, TAS1R2, BTNL8, USP49, FCN3, TRPV1, SLC22A12, TFCP2, GSTA5, HEPHL1, TAC4, GAB4,
LBP, RBMS2, IFNA14, LILRA3, TNFRSF14, FASTKD3, PNPLA8, CDKL5, PRMT2, SPRR1B, PLA2G12B, HLA-J, KRTAP4-7, OBSL1, CASP4, NEFL, LCN1, RHOBTB3, TRIM2, RUFY4, MUSTN1, SLC60A2, PRAMEF15, SERPINA7, DMRTC1,
ART3, PLA2G1B, LAIR2, MOBP, NEUROD2, SNX24, MXD1, CD44, TNRC6B, NPM3, DEFB106A, TSPAN11, POU6F1, PHC2, RPL39L, PYGB, AMOTL1, GLRX, USP4, ZFAND2B, TARBP1, DOK3, IGLV3-9, PSG8, SCGB3A2,
PRDM7, TNK2, GH2, ITIH4, ZNF621, DNAJB8, USP35, TREML4, MRGPRX1, GFOD1, LCE2B, SIRT3, KEAP1, MLH3, SCRT1, RNASE3, CYP1A2, SNAI3, PAQR7, PLEKHA2, LRRC42, ARSI, FBXW10, LINGO4, ONECUT3,
HAS2, SPN, ROPN1, SDC4P, LTBP3, CDX1, SPANXN1, FOXB2, MYH7B, PAGE3, VSIG8, PPP1R15A, OTOG, LRP4, NRXN1, ODAD1, SHE, MAGEA4, ATG2A, DOHH, PDZD7, PHF5A, MC3R, VPREB1, CACNG7,
STARD5, RTL1, ABHD14A, IGFL4, STARD7, RAB3GAP1, TGFBR2, ZNF80, NPC2, TMCO2, APBA3, REM1, PCDHA1, RNF24, HLA-DRB5, TAFA4, FAM9B, XCL2, OR5B21, VCX3A, KLC4, HTR1F, UXS1, KLK10, EPAS1,
A2ML1, FRMD8, IGF1, ARPC2, OR5E1P, OR5J2, GADD45A, KCNJ5, HVCN1, CYBRD1, RAB38, RNF25, EHD1, UPK1A, LGALS12, SPRR2D, TNNC1, SYT11, OR2T11, TRPC2, TSLIG1, CA5A, YIPF2, CCNYL1, AQP7P2,
CORO2B, H2BW2, ZNF512, ITGA6, CLEC4GP1, ZKSCAN4, CD1B, COL12A1, CDRT15, FCGRT, TRIM38, DMBT1, FBXW10B, SUMO4, OR2M2, ETV4, COXFA4L2, CYP20A1, OR5K1, KLHL3, H2BC9, ZNF577, COL14A1, PCDHA8, REG3A,
KLK6, STAP1, CCN1, INPP4B, TM4SF1, ARSJ, ENTPD8, GARRE1, RCBTB2, MCFD2, HBZ, UNC45B, MAP3K14, ADM, RYR3, LDHB, PGM2L1, OR5H1, TPRXL, ZBTB38, ECHDC1, FAM87B, OR2T6, LCN10, PLEKHA4,
MS4A1, EPC2, TGFBR3, GCNT7, OR10G4, EMP1, B3GALT2, KIFC3, OR4C45, NANP, YOD1, CCRL2, UGT2B17, CYP4A22, PLCXD3, CSF3R, FRMPD4, IL22, FILIP1L, MBNL1, NCF1C, SERPINF1, DUSP6, SPHK2, OCA2,
IGSF1, OR52L1, ALOX15B, IGLC1, SPTAN1, CLASP1, LELP1, BMPR2, RAB33B, MTF1, GSTM3, ZNF713, TTN, FNDC1, IL27, SSTR5, OR2T1, LCE2A, CLCN4, TDRD6, CCL3L1, PCDHB11, ZNHIT2, LIMCH1, OR10G6,
SOCS5, IFITM3, HPCAL4, ZNF671, RAD1, LATS2, OTUD1, KRTAP4-4, MARCO, PRR3, VGLL3, NBPF4, REXO2, CDCP2, ZNF789, GOT1L1, BACH2, COL19A1, CCDC3, ZNF69, OR4N5, CD2, ZNF691, HACD2, DST,
SGK2, INHBE, MYH1, TNNC2, NAV2, PRKCE, ETV2, LRRC27, TRGV11, CLDN11, LEMD2, PAG1, DEFB118, ETV5, ASB11, CUZD1, PAPLN, SAMD13, SNAP91, TMED10, TFF2, INSL6, PLAC9, IGHG2, NEU4,
KIAA1614, MT1G, NUDT22, TNFRSF12A, PAGE5, ZDHHC8, MAGEA11, PLB1, HDAC4, HSD3B1, KRTAP10-4, IRF4, ZYG11B, SEC14L5, VPREB3, KCNE3, DEAF1, ACVR2A, TTLL9, EFL1, CLDN15, WIPF3, EDIL3, TMBIM1, KLHL33,
DISC1, EFNA5, PCNX1, PPY2P, ADAM30, CNGA4, ZNF286A, ARID3B, SOHLH1, COQ10B, SYT14, ASB2, ZNF500, HSP90B2P, SEPTIN14, TMEM121B, ROPN1B, GJB1, MAP3K11, PCDHB14, OR5D16, FLG, FSD2, MT1E, ETV7,
PLCXD2, RWDD1, HPR, NUMB, TBX1, NXNL2, INS, KRT25, LAMP3, FAM89B, STAC2, TXNDC2, KRT27, FBXL15, GUCA2B, PLPP7, TMIE, B3GALNT1, RWDD3, ZBTB35, IPO13, ADAT3, GABRA5, NMNAT3, SPAG8,
FCRL6, DHX34, LGALS1, CD177, GOT1, CYP4A11, NKX3-1, EXTL1, IGHV1-69, FSTL5, SIGLEC5, TAGLN, GANC, KCND1, SIRT4, SLC22A14, CLIP4, RAB23, MYO3B, P3H1, TBC1D2B, SH3PXD2A, PNPLA5, CCDC127, XCL1,
POPDC1, TALDO1, RGPD2, WFDC3, KCNMB3, CES1, KLKB1, SEMA4B, SSX6P, MYO1G, IGHG3, ADGRG4, AAMP, ASGR2, PIP4P2, GDF5-AS1, IGHG1, MEPE, HFE, IFI6, MTCH1, GIMAP1, KLK1, SVOP, PTK7,
IGKV2-24, TSPYL6, NLRC5, VEGFB, PYGM, RPL31P10, KRT71, COL25A1, ADGRA1, SLC25A12, DNAH12, NACAD, PRAMEF12, SH3TC2, ATF1, COL15A1, CR1L, TMEM26, SRL, LRRC41, LYPD1, PRRG3, ZNF318, CD52, ARHGEF17,
DAB2, DND1, INTS4, PI4K2A, CD300C, SUSD2, CNTF, ASMT, QPCTL, GNRH2, IQCF2, DCLK3, ARHGAP29, TANK, OR7E5P, FAM47A, CYLC1, STAT1, OR51H1, AEBP1, STT3B, GLT6D1, UBP1, CDK6, ATG9A,
CLDN6, FKBP11, SAA3P, IFI44L, SPACA3, SAGE1, GATA1, FTMT, WFDC10B, ZBTB3, KLK14, HAVCR1, PRSS1, NOX3, KRT3, S100A1, KCNT1, COL22A1, GLP1R, RAB9A, SLC2A2, EPHX2, PDCL2, BRPF3, BAG2,
GRAMD2A, HMCN2, GPBP1L1, PTPN21, TCL6, HAL, ZNF714, FREM3, SCGB1D2, CCL5, SLC13A5, P2RY8, POU2F2, TMEM115, KRT13, TIAM1, ADAM21, ADI1, MUC6, CNIH3, NAALADL1, ANGPTL4, LHFPL5, IGLV1-36, CNOT9,
UPK3B, PRKACG, SLC45A1, PRKACB, UGT2B4, CXCL1, TSKU, OR4M2, RDH12, F3, ZNF771, BIN2, ARHGAP26, IQGAP1, LIN7B, RAB41, RNF151, ANP32D, CUTA, BNC2, LIME1, FKBP1B, TXNDC9, THPO, E2F3,
IL9R, NPPB, GGT2P, PARP10, KRT42P, SLC45A4, OR10A3, FGR, MIB2, LILRB1, TMEM14C, RHEBL1, FCGR2B, GREM2, FOXR2, OR2Z1, BCAP29, ITGB2, ALDH1L2, AMT, KRT5, B3GNT8, MITF, TSPOAP1, NHLRC1,
TRIM71, MEGF8, OR1D2, TPTE, USP26, FLRT2, PTGER4, SYNPO2, SOX14, CEACAM21, HMGB4, MUC16, PPME1, ASTL, IGLV7-43, VMA22, STX4, DNM3, GGT1, IGLV1-51, WDR70, NKX2-4, DIO1, LCT, ERG,
NPY2R, SIRPB1, APOL6, GIMAP2, SPTLC3, HMG20A, GPR173, CRY1, S100A10, RAB36, RNF11, MAGEF1, CBLB, IGSF10, REG4, IRF2BP2, RELB, ARTN, SSX4, POLR2L, S100A4, ZMYND15, GBP3, IGLV2-8, MAPK7,
WNT16, SETD4, XKR7, ZNF83, TENT5B, NT5DC4, MRTFA, APLP2, TTC9C, TMED3, RGPD4, ZFYVE1, FAT3, ERRFI1, HSD17B12, OR4F17, RTP3, NANOGP8, ZXDC, NKX6-1, BCAR1, WNK4, PRR4, ACTR1B, TRBV3-1,
TPM2, COL7A1, TPSD1, PARVA, SLC38A3, JAG1, MCF2L2, NPW, MLLT11, EBF3, ZFYVE9, MYCBPAP, MBD3, SPATA21, IKBKG, GORASP1, AQP9, SLC16A8, DLGAP3, RNASE13, XAGE2, LIPN, TRIM34, NDOR1, TAOK3,
OR2G6, TTC33, TBC1D7, PDPN, TAF1A, FAM106A, MYH2, CC2D1B, RPA2, NBPF6, KIF7, SLC16A11, IFNA7, TAS2R8, LY6G5B, UNC13A, MPL, LIN52, FAM135B, TMSB4Y, RIC3, MKX, KCNC4, PBX2, LCN12,
ACOXL, DHRS7C, SSX7, PLAAT4, APOC3, OBSCN, BACH1, GLIS2, TAAR8, ENG, CCDC27, SLC6A17, AGBL3, FLT1, LAMB1, CALML6, SS18L2, RFTN1, CYP4F12, DRGX, TNIP1, GABPA, DLX1, GSTT2, ZNF569,
DUOXA1, CRYGS, ASB10, ZEB2, SCUBE3, RBMY1A1, RAMAC, LCE3E, WTIP, SLC3A2, OR2T2, CAMK1, MS4A3, TPTE2, CSN1S1, NXT1, KRT35, ZNF527, DDTL, KRT6C, FXYD5, CYP2F1, ANXA5, PVRIG, RUNX2,
AKAP13, OR4N4, LCE1C, KRT6A, GINS3, IL1R1, CFHR2, LIMS3, ZFX, TRIM9, COX7B2, SDHAF3, NFAM1, TEX101, GPR85, LRP6, CD209, CSF2RB, OLR1, LPXN, OR5H6, FRMD7, TRIM49, FCAR, CLEC4D,
PRR9, KRABD2, AADACL4, ADAMTS16, MIER1, TUBA3E, KCTD10, DCLK2, THY1, CPVL, IQCJ, HS3ST1, RETREG2, ZBTB17, INPP1, USP37, ABHD2, TAS1R3, RHOXF2, GDF7, ABCF1, TPSAB1, HRNR, UBL7, DKK1,
AFAP1L1, TSPAN4, NIF3L1, SMYD4, DDN, GPR158, DNAH6, SLC10A2, CCDC54, LRRC8D, FCGBP, UNC5CL, PLLP, MAD2L1BP, TXNDC12, COL3A1, UGT2B28, TGM7, SCP2, ZIK1, COL16A1, ZNF701, AGT, ACTR8, VSNL1,
BARHL2, FREM1, CHRNA1, MYH9, STYXL2, GRM4, GRAMD1B, OR4F5, RBMY1D, SUSD5, TNFRSF21, LYZ, CSN2, CHUK, KRT8P12, FBXW4, CDKN2C, PLAC8, LY9, PRH1, DNAH2, OR1J1, TRIM66, IGFBP1, BMP2KL,
ZNF343, ALPP, PPCDC, GEM, IGLV3-1, RXFP3, TMEM138, OR5T2, WIZ, HYAL3, ADH1A, ZNF461, RFTN2, BARX1, ZNF445, KRT2, UBL4B, DAPK3, PID1, KAT14, CHSY1, GDF9, MGLL, SHROOM1, PHETA1,
EEF1AKMT1, TMEM139, H19, ABLIM3, FHAD1, TEKT4, PRND, SLCO2A1, CCK, USP19, PRAMEF17, USP43, OR7E91P, RBM7, OR7E125P, CTDSP1, CLTRN, OR5T1, BSX, TANC1, LIPK, SH2D5, SPIN4, MAMDC2, BTN3A3,
SHROOM4, GBP1, NT5C1B, SMARCAL1, RASD1, HECW2, PON1, GMNN, NAT8, ZNF404, SH3GL1, GDF5, CDC14A, RGPD1, PRAMEF8, TACR1, PPFIA4, MRC1, KLHL6, CHIT1, CALCB, FMO6P, INTS5, KLHL2, GPRIN2,
ANPEP, LCE2D, SLC47A2, TNC, CAND2, HS3ST6, TMEM169, SLC9A4, SELL, NAB1, ABHD5, GLS, KRT83, XAGE1B, STK17B, SPSB1, BSG, MEF2A, ATP8B4, GPR4, OR52B6, RUNDC3A, COL17A1, BCCIP, DLX6,
PCDHA3, ARHGAP23, UBE2L6, NDUFS6, MCM9, RRAGC, LLGL1, MMP13, RSPO4, PNPLA6, THSD7A, CCDC102A, KRT14, KRT16, SEC22C, SH3RF2, TUT1, CD86, SLFN12, TOX, F13A1, PRSS23, OXSR1, CPN2, AFDN,
HBEGF, PRCD, B3GALT5, SFTPC, CFAP251, ANKRD36, LIPG, SENP5, HS2ST1, HRH4, OR52E5, HAAO, OR10P1, SOSTDC1, COL4A3, PICALM, PNMA5, BFSP1, UGT2B7, PLSCR1, SSX3, PRELP, OR6B2, STK38, SIX2,
SLC6A14, SVBP, ADRB1, HSD17B1, SERPINB3, CEP72, PGAM1, XKR4, PDE6A, DSG1, SLC16A5, IFNA17, CAT, RNF169, COL10A1, LOXL4, PRSS3, SCARA5, TK2, MX1, TINAGL1, FOLR1, TMPRSS7, GPX7, KCNK7,
EDARADD, GPR61, MCAM, PRAMEF14, SEMA3A, CCDC68, UPP1, FOXI1, BMP2K, NCK2, BRD9, RAB6A, WDR47, RLN1, RARRES1, TRPC4, CACNG2, COL13A1, CRIPT, SLC68A1, GPATCH3, FOS, HSD11B1L, ZFP36L1, PROS1,
GMPR, ID4, SPTBN1, PGM5, S100A9, MRGPRX2, CALHM4, STING1, CA5B, CAMK2N2, MRPS10, RAB34, SLC14A2, UNCX, C1QTNF6, PRICKLE1, NANOS2, PIGY, ZNF135, LPP, CYP27C1, STK3, CLK1, TRIM16L, APOA4,
EXT1, GFRA3, KLK5, CYP4Z1, SRY, CDA, PFDN6, POLDIP3, TFEB, DOCK4, FRYL, FRMD6, BMP5, S100A3, OTUD3, SHOX, SAMD5, UCHL1, HRH1, CSH1, NECAP2, WSCD2, MTF2, AKR1B10, CREB3L2,
OXER1, IRAK2, FLYWCH1, GNA14, LHX5, IGFBP3, ALDH1A2, PLAAT2, CYP27A1, APOBEC3F, RBMS3, CNGA1, DPY19L2P2, SEMA3D, PURB, IWS1, CPO, IL1RAP, LHB, HIBCH, SPEG, ENPP3, CCDC66, PACSIN2, MVP,
SMO, IL32, HYAL2, FOXL1, TRIM22, PIK3AP1, IFITM1, SMARCA1, SEMA3B, HOXC9, MPST, ADAMTS12, ALKBH5, RELL1, DNAJB2, NHLH1, PPP1R3C, MAOA, GLCCI1, AMACR, OR52B2, OVGP1, TMEM61, JRKL, ZIC5,
MAP3K8, SYT1, COL4A2, KRT4, NEFH, LILRB2, KRT6B, TAS2R10, CHRNB1, JCAD, WFDC2, ZNF788P, FLVCR2, KRT84, RP1, DSE, OR51M1, AGPAT4, PLEK2, MICALL1, CASP1, LONRF3, PHETA2, CHD9, APOBEC3C,
GPX3, AMY1A, L1CAM, KL, ZNF665, LTB4R, TGFBI, GNG2, TAT, RAPGEF1, FEM1C, ECM1, GRIN3B, PCDHB8, GAL3ST2, MAP7D2, MERTK, LOX, SATB1, SACK1A, FTO, TLE4, HSFY1, BIN1, SLFN11,
LRFN5, LHX6, B3GNT5, HSD17B2, NDST1, COL5A2, SLC16A7, MAP2, FSTL1, LOXL2, KCNJ16, ASB9, STARD8, MMP19, PAPPA, CAPN8, ACSS2, SRPX2, SLC1A3, COL8A1, ADAMTS13, HDAC9, FAM78B, VAV1, TSPAN2,
LGALS9, TIAM2, MGAT1, TBC1D2, TCF4, HRAS, CCDC107, TNS4, CALB2, FBXO17, PLAU, AFF3, SPARC, NT5E, PLAGL1

Gene list: ZR75B
